# Neutrophil, Kidney, Renal Cell Carcinoma

Organism: Homo sapiens
Source: CellMarker 2.0
Tissue: Kidney
Condition: Renal Cell Carcinoma

Marker genes (84):
- MMP9 (matrix metallopeptidase 9): single-cell sequencing (PMID 30093597)
- CEBPB (CCAAT enhancer binding protein beta): single-cell sequencing (PMID 30093597)
- DRC1 (dynein regulatory complex subunit 1): single-cell sequencing (PMID 30093597)
- TGM3 (transglutaminase 3): single-cell sequencing (PMID 30093597)
- SDCBP (syndecan binding protein): single-cell sequencing (PMID 30093597)
- CLEC4E (C-type lectin domain family 4 member E): single-cell sequencing (PMID 30093597)
- CXCR1 (C-X-C motif chemokine receptor 1): single-cell sequencing (PMID 30093597)
- CXCL1 (C-X-C motif chemokine ligand 1): single-cell sequencing (PMID 30093597)
- BCL2A1 (BCL2 related protein A1): single-cell sequencing (PMID 30093597)
- SOD2 (superoxide dismutase 2): single-cell sequencing (PMID 30093597)
- G0S2 (G0/G1 switch 2): single-cell sequencing (PMID 30093597)
- PGLYRP1 (peptidoglycan recognition protein 1): single-cell sequencing (PMID 30093597)
- CDA (cytidine deaminase): single-cell sequencing (PMID 30093597)
- RP6-159A1.4: single-cell sequencing (PMID 30093597)
- AQP9 (aquaporin 9): single-cell sequencing (PMID 30093597)
- S100A8 (S100 calcium binding protein A8): single-cell sequencing (PMID 30093597)
- FCGR3B (Fc gamma receptor IIIb): experiment (PMID 30093597); single-cell sequencing (PMID 30093597)
- VNN2 (vanin 2): single-cell sequencing (PMID 30093597)
- ADGRG3 (adhesion G protein-coupled receptor G3): single-cell sequencing (PMID 30093597)
- KCNJ15 (potassium inwardly rectifying channel subfamily J member 15): single-cell sequencing (PMID 30093597)
- FCAR (Fc alpha receptor): reported as CTB-61M7.2; single-cell sequencing (PMID 30093597)
- PELATON (plaque enriched lncRNA in atherosclerotic and inflammatory bowel macrophage regulation): reported as LINC01272; single-cell sequencing (PMID 30093597)
- LST1 (leukocyte specific transcript 1): single-cell sequencing (PMID 30093597)
- MCEMP1 (mast cell expressed membrane protein 1): single-cell sequencing (PMID 30093597)
- QPCT (glutaminyl-peptide cyclotransferase): single-cell sequencing (PMID 30093597)
- ARG1 (arginase 1): single-cell sequencing (PMID 30093597)
- MNDA (myeloid cell nuclear differentiation antigen): experiment (PMID 30093597); single-cell sequencing (PMID 30093597)
- HCAR3 (hydroxycarboxylic acid receptor 3): single-cell sequencing (PMID 30093597)
- ANXA3 (annexin A3): single-cell sequencing (PMID 30093597)
- FPR1 (formyl peptide receptor 1): single-cell sequencing (PMID 30093597)
- ADM (adrenomedullin): single-cell sequencing (PMID 30093597)
- CSF3R (colony stimulating factor 3 receptor): single-cell sequencing (PMID 30093597)
- SAT1 (spermidine/spermine N1-acetyltransferase 1): single-cell sequencing (PMID 30093597)
- CLEC4D (C-type lectin domain family 4 member D): single-cell sequencing (PMID 30093597)
- BTNL8 (butyrophilin like 8): single-cell sequencing (PMID 30093597)
- TREM1 (triggering receptor expressed on myeloid cells 1): single-cell sequencing (PMID 30093597)
- KRT23 (keratin 23): single-cell sequencing (PMID 30093597)
- S100P (S100 calcium binding protein P): single-cell sequencing (PMID 30093597)
- IL1R2 (interleukin 1 receptor type 2): single-cell sequencing (PMID 30093597)
- PELI1 (pellino E3 ubiquitin protein ligase 1): single-cell sequencing (PMID 30093597)
- ORM1 (orosomucoid 1): single-cell sequencing (PMID 30093597)
- ALPL (alkaline phosphatase, biomineralization associated): single-cell sequencing (PMID 30093597)
- ABHD5 (abhydrolase domain containing 5, lysophosphatidic acid acyltransferase): single-cell sequencing (PMID 30093597)
- HCAR2 (hydroxycarboxylic acid receptor 2): single-cell sequencing (PMID 30093597)
- USP10 (ubiquitin specific peptidase 10): single-cell sequencing (PMID 30093597)
- TYROBP (transmembrane immune signaling adaptor TYROBP): single-cell sequencing (PMID 30093597)
- S100A9 (S100 calcium binding protein A9): single-cell sequencing (PMID 30093597)
- CXCR2 (C-X-C motif chemokine receptor 2): single-cell sequencing (PMID 30093597)
- DGAT2 (diacylglycerol O-acyltransferase 2): single-cell sequencing (PMID 30093597)
- IFITM2 (interferon induced transmembrane protein 2): single-cell sequencing (PMID 30093597)
- SELL (selectin L): experiment (PMID 30093597); single-cell sequencing (PMID 30093597)
- NAMPT (nicotinamide phosphoribosyltransferase): single-cell sequencing (PMID 30093597)
- OSM (oncostatin M): single-cell sequencing (PMID 30093597)
- SLC25A37 (solute carrier family 25 member 37): single-cell sequencing (PMID 30093597)
- RGS2 (regulator of G protein signaling 2): single-cell sequencing (PMID 30093597)
- C3orf86P (chromosome 3 open reading frame 86, pseudogene): reported as LINC00694; single-cell sequencing (PMID 30093597)
- TNFAIP6 (TNF alpha induced protein 6): single-cell sequencing (PMID 30093597)
- MSRB1 (methionine sulfoxide reductase B1): single-cell sequencing (PMID 30093597)
- S100A11 (S100 calcium binding protein A11): single-cell sequencing (PMID 30093597)
- CXCL8 (C-X-C motif chemokine ligand 8): experiment (PMID 30093597); single-cell sequencing (PMID 30093597)
- LUCAT1 (lung cancer associated transcript 1): single-cell sequencing (PMID 30093597)
- RP1-28O10.1: single-cell sequencing (PMID 30093597)
- FTL (ferritin light chain): single-cell sequencing (PMID 30093597)
- MXD1 (MAX dimerization protein 1): single-cell sequencing (PMID 30093597)
- ROPN1L (rhophilin associated tail protein 1 like): single-cell sequencing (PMID 30093597)
- PIRAT1 (PU.1 (SPI1) induced regulator of S100A8 and S100A9 alarmin transcription 1): single-cell sequencing (PMID 30093597)
- PTGS2 (prostaglandin-endoperoxide synthase 2): single-cell sequencing (PMID 30093597)
- ANP32A (acidic nuclear phosphoprotein 32 family member A): single-cell sequencing (PMID 30093597)
- PI3 (peptidase inhibitor 3): single-cell sequencing (PMID 30093597)
- LINC01506 (long independently transcribed non-coding RNA 1506): single-cell sequencing (PMID 30093597)
- TNFRSF10C (TNF receptor superfamily member 10c): single-cell sequencing (PMID 30093597)
- S100A12 (S100 calcium binding protein A12): single-cell sequencing (PMID 30093597)
- GCA (grancalcin): single-cell sequencing (PMID 30093597)
- IL1RN (interleukin 1 receptor antagonist): single-cell sequencing (PMID 30093597)
- IGSF6 (immunoglobulin superfamily member 6): single-cell sequencing (PMID 30093597)
- GS1-279B7.2: single-cell sequencing (PMID 30093597)
- NFE4 (nuclear factor, erythroid 4): single-cell sequencing (PMID 30093597)
- PADI4 (peptidyl arginine deiminase 4): single-cell sequencing (PMID 30093597)
- FPR2 (formyl peptide receptor 2): single-cell sequencing (PMID 30093597)
- PROK2 (prokineticin 2): single-cell sequencing (PMID 30093597)
- LRG1 (leucine rich alpha-2-glycoprotein 1): single-cell sequencing (PMID 30093597)
- FOS (Fos proto-oncogene, AP-1 transcription factor subunit): single-cell sequencing (PMID 30093597)
- ST20 (suppressor of tumorigenicity 20): single-cell sequencing (PMID 30093597)
- CMTM2 (CKLF like MARVEL transmembrane domain containing 2): single-cell sequencing (PMID 30093597)

Cell Ontology: CL:0000775
Papers: Single-cell transcriptomes from human kidneys reveal the cellular identity of renal tumors. Science (New York, N.Y.) 2018 (PMID 30093597)
